Gene list: LU-134-A
Species: Homo sapiens
Database: Harmonizome dataset Sanger Dependency Map Cancer Cell Line Proteomics
Description: cell line derived from Small Cell Lung Carcinoma Tumour (Cell Model Passports, SIDM00296)
Link: https://cellmodelpassports.sanger.ac.uk/passports/SIDM00296
Set type: cell line
Association: gene-cell line associations by differential expression of genes across cell lines
Measurement: protein expression by mass spectrometry

Higher abundance (100):
- ADNP (activity dependent neuroprotector homeobox)
- RNF214 (ring finger protein 214)
- DTD1 (D-aminoacyl-tRNA deacylase 1)
- BLMH (bleomycin hydrolase)
- CD109 (CD109 molecule)
- CTBP1 (C-terminal binding protein 1)
- AHNAK2 (AHNAK nucleoprotein 2)
- PRPSAP1 (phosphoribosyl pyrophosphate synthetase associated protein 1)
- DDAH1 (dimethylarginine dimethylaminohydrolase 1)
- GNG10 (G protein subunit gamma 10)
- PDS5B (PDS5 cohesin associated factor B)
- NNT (nicotinamide nucleotide transhydrogenase)
- VAMP5 (vesicle associated membrane protein 5)
- CTNND2 (catenin delta 2)
- FADS1 (fatty acid desaturase 1)
- DNAJC21 (DnaJ heat shock protein family (Hsp40) member C21)
- FABP5P11 (fatty acid binding protein 5 pseudogene 11)
- HMGCS1 (3-hydroxy-3-methylglutaryl-CoA synthase 1)
- NOM1 (nucleolar protein with MIF4G domain 1)
- TBCD (tubulin folding cofactor D)
- RPA2 (replication protein A2)
- VPS26B (VPS26 retromer complex component B)
- ZNF292 (zinc finger protein 292)
- ATRX (ATRX chromatin remodeler)
- ACYP1 (acylphosphatase 1)
- C1orf50 (chromosome 1 open reading frame 50)
- WDR70 (WD repeat domain 70)
- ATP6V1B2 (ATPase H+ transporting V1 subunit B2)
- PPP2R5E (protein phosphatase 2 regulatory subunit B'epsilon)
- RTN3 (reticulon 3)
- TSPYL1 (TSPY like 1)
- UHRF2 (ubiquitin like with PHD and ring finger domains 2)
- RPS6KA4 (ribosomal protein S6 kinase A4)
- ELN (elastin)
- SMC3 (structural maintenance of chromosomes 3)
- MTMR12 (myotubularin related protein 12)
- HUWE1 (HECT, UBA and WWE domain containing E3 ubiquitin protein ligase 1)
- CC2D1A (coiled-coil and C2 domain containing 1A)
- MET (MET proto-oncogene, receptor tyrosine kinase)
- RAD21 (RAD21 cohesin complex component)
- YEATS4 (YEATS domain containing 4)
- DUSP23 (dual specificity phosphatase 23)
- CENPV (centromere protein V)
- GNB1 (G protein subunit beta 1)
- GPRIN1 (G protein regulated inducer of neurite outgrowth 1)
- PAFAH1B3 (platelet activating factor acetylhydrolase 1b catalytic subunit 3)
- KLC2 (kinesin light chain 2)
- BAK1 (BCL2 antagonist/killer 1)
- STXBP1 (syntaxin binding protein 1)
- GDI1 (GDP dissociation inhibitor 1)
- PPM1A (protein phosphatase, Mg2+/Mn2+ dependent 1A)
- TMX4 (thioredoxin related transmembrane protein 4)
- NCOR2 (nuclear receptor corepressor 2)
- OXCT1 (3-oxoacid CoA-transferase 1)
- USP16 (ubiquitin specific peptidase 16)
- NRGN (neurogranin)
- GGA1 (golgi associated, gamma adaptin ear containing, ARF binding protein 1)
- DGKZ (diacylglycerol kinase zeta)
- TARBP1 (tRNA guanosine 2 -O-methyltransferase TARBP1)
- FTO (FTO alpha-ketoglutarate dependent dioxygenase)
- SYTL4 (synaptotagmin like 4)
- CCDC121 (coiled-coil domain containing 121)
- MMP2 (matrix metallopeptidase 2)
- SYNE2 (spectrin repeat containing nuclear envelope protein 2)
- NCAM1 (neural cell adhesion molecule 1)
- PDXP (pyridoxal phosphatase)
- SCOC (short coiled-coil protein)
- TBC1D1 (TBC1 domain family member 1)
- TUBB2B (tubulin beta 2B class IIb)
- UBE4A (ubiquitination factor E4A)
- NCBP1 (nuclear cap binding protein subunit 1)
- OTULIN (OTU deubiquitinase with linear linkage specificity)
- TUBAL3 (tubulin alpha like 3)
- BRD2 (bromodomain containing 2)
- ASRGL1 (asparaginase and isoaspartyl peptidase 1)
- POLR3F (RNA polymerase III subunit F)
- GNL1 (G protein nucleolar 1)
- TGM3 (transglutaminase 3)
- PANK4 (pantothenate kinase 4 (inactive))
- RIPK1 (receptor interacting serine/threonine kinase 1)
- PDCL (phosducin like)
- PHF2 (PHD finger protein 2)
- FHIT (fragile histidine triad diadenosine triphosphatase)
- PDK3 (pyruvate dehydrogenase kinase 3)
- SMC1A (structural maintenance of chromosomes 1A)
- SPIN1 (spindlin 1)
- SCUBE1 (signal peptide, CUB domain and EGF like domain containing 1)
- YTHDF3 (YTH N6-methyladenosine RNA binding protein F3)
- MAPRE3 (microtubule associated protein RP/EB family member 3)
- TP53I11 (tumor protein p53 inducible protein 11)
- RAP2B (RAP2B, member of RAS oncogene family)
- NIPBL (NIPBL cohesin loading factor)
- IRF2BPL (interferon regulatory factor 2 binding protein like)
- TCEAL4 (transcription elongation factor A like 4)
- SCYL2 (SCY1 like pseudokinase 2)
- TCEAL3 (transcription elongation factor A like 3)
- SH3GLB2 (SH3 domain containing GRB2 like, endophilin B2)
- ELAVL2 (ELAV like RNA binding protein 2)
- ANKFY1 (ankyrin repeat and FYVE domain containing 1)
- MAP2 (microtubule associated protein 2)

Lower abundance (99):
- RRP1 (ribosomal RNA processing 1)
- TSPAN3 (tetraspanin 3)
- NOP58 (NOP58 ribonucleoprotein)
- B4GAT1 (beta-1,4-glucuronyltransferase 1)
- NIFK (nucleolar protein interacting with the FHA domain of MKI67)
- NPM1 (nucleophosmin 1)
- VDAC1 (voltage dependent anion channel 1)
- ECT2 (epithelial cell transforming 2)
- BCLAF1 (BCL2 associated transcription factor 1)
- MRPS11 (mitochondrial ribosomal protein S11)
- EHBP1 (EH domain binding protein 1)
- LOC105377329 (uncharacterized LOC105377329)
- EARS2 (glutamyl-tRNA synthetase 2, mitochondrial)
- INO80B (INO80 complex subunit B)
- VIP (vasoactive intestinal peptide)
- MED8 (mediator complex subunit 8)
- SNRPE (small nuclear ribonucleoprotein polypeptide E)
- RPL7A (ribosomal protein L7a)
- VDAC2 (voltage dependent anion channel 2)
- BCL2L13 (BCL2 like 13)
- ACOT9 (acyl-CoA thioesterase 9)
- NOP14 (NOP14 nucleolar protein)
- MRPS15 (mitochondrial ribosomal protein S15)
- PALM (paralemmin)
- NDUFB6 (NADH:ubiquinone oxidoreductase subunit B6)
- PPFIBP1 (PPFIB scaffold protein 1)
- BYSL (bystin like)
- SLC35B2 (solute carrier family 35 member B2)
- PHB1 (prohibitin 1)
- WDR75 (WD repeat domain 75)
- GNL3 (G protein nucleolar 3)
- ULBP2 (UL16 binding protein 2)
- RSL1D1 (ribosomal L1 domain containing 1)
- MPHOSPH10 (M-phase phosphoprotein 10)
- PHB2 (prohibitin 2)
- TCHHL1 (trichohyalin like 1)
- SP1 (Sp1 transcription factor)
- NUDT9 (nudix hydrolase 9)
- BMS1 (BMS1 ribosome biogenesis factor)
- ZNF146 (zinc finger protein 146)
- NOL8 (nucleolar protein 8)
- PARD3 (par-3 family cell polarity regulator)
- HIPK2 (homeodomain interacting protein kinase 2)
- CPS1 (carbamoyl-phosphate synthase 1)
- SUCLG2 (succinate-CoA ligase GDP-forming subunit beta)
- FMNL1 (formin like 1)
- NCSTN (nicastrin)
- ETFA (electron transfer flavoprotein subunit alpha)
- FLVCR1 (FLVCR choline and heme transporter 1)
- COMT (catechol-O-methyltransferase)
- CCDC51 (coiled-coil domain containing 51)
- PIAS1 (protein inhibitor of activated STAT 1)
- ACBD3 (acyl-CoA binding domain containing 3)
- CAMKK1 (calcium/calmodulin dependent protein kinase kinase 1)
- FBL (fibrillarin rRNA 2'-O-methyltransferase)
- RNF7 (ring finger protein 7)
- PNMA2 (PNMA family member 2)
- WDR43 (WD repeat domain 43)
- DDX21 (DExD-box helicase 21)
- KIF14 (kinesin family member 14)
- CAPN2 (calpain 2)
- RSL24D1 (ribosomal L24 domain containing 1)
- NDE1 (nudE neurodevelopment protein 1)
- TMEM87A (transmembrane protein 87A)
- MRPL55 (mitochondrial ribosomal protein L55)
- VPS28 (VPS28 subunit of ESCRT-I)
- TSLIG3A (tRNA splicing ligase complex subunit 3A)
- ZNF740 (zinc finger protein 740)
- UTP15 (UTP15 small subunit processome component)
- FTSJ3 (FtsJ RNA 2'-O-methyltransferase 3)
- NOP2 (NOP2 nucleolar protein)
- FAM184B (family with sequence similarity 184 member B)
- GRSF1 (G-rich RNA sequence binding factor 1)
- NAT10 (N-acetyltransferase 10)
- NOP16 (NOP16 nucleolar protein)
- WDR12 (WD repeat domain 12)
- MATN2 (matrilin 2)
- RNF185 (ring finger protein 185)
- DNAJB6 (DnaJ heat shock protein family (Hsp40) member B6)
- RPS23 (ribosomal protein S23)
- CIZ1 (CDKN1A interacting zinc finger protein 1)
- WDR36 (WD repeat domain 36)
- SLC1A5 (solute carrier family 1 member 5)
- CDC42 (cell division cycle 42)
- ERGIC3 (ERGIC and golgi 3)
- SURF6 (surfeit 6)
- RSU1 (Ras suppressor protein 1)
- FTSJ1 (FtsJ RNA 2'-O-methyltransferase 1)
- HSPE1 (heat shock protein family E (Hsp10) member 1)
- ZHX2 (zinc fingers and homeoboxes 2)
- PPAN (peter pan homolog)
- MAK16 (MAK16 homolog)
- PLXNB2 (plexin B2)
- SCAP (SREBF chaperone)
- DNAJB12 (DnaJ heat shock protein family (Hsp40) member B12)
- HPDL (4-hydroxyphenylpyruvate dioxygenase like)
- HSPG2 (heparan sulfate proteoglycan 2)
- NSMCE4A (NSE4A component of SMC5/6 complex)
- SCFD1 (sec1 family domain containing 1)
